Organism: Rattus norvegicus
Source: Gene Ontology annotations
Aspect: biological process
Evidence codes: IEA electronic annotation; IMP mutant phenotype; ISO sequence orthology

Genes annotated directly (10):
- Plxna3 (plexin A3): involved in, IEA
- Adgra2 (adhesion G protein-coupled receptor A2): involved in, IEA; ISO
- Plxna4 (plexin A4): involved in, IEA
- P2ry12 (purinergic receptor P2Y12): involved in, IMP (occurs in microglial cell; part of cellular response to ATP) PMID:17299767
- Efnb2 (ephrin B2): involved in, ISO
- P2rx4 (purinergic receptor P2X 4): involved in, IMP (occurs in microglial cell; part of cellular response to ATP) PMID:17299767; IEA
- C5 (complement C5): involved in, IEA
- Cyrib (CYFIP related Rac1 interactor B): involved in, ISO
- Usp14 (ubiquitin specific peptidase 14): involved in, ISO
- Cxcr4 (C-X-C motif chemokine receptor 4): involved in, IMP PMID:15358596

Further genes annotated to more specific terms (224):
Mir16-2, Grem1, Kdr, Sell, Csf1r, Smoc2, Hmgb1, Il23a, Wnt5a, Lbp, Swap70, Ccr2, Mir34a, Fgf4, Dscam, Ccr1l1, Defb25, Mdk, Ccn3, Pgf, Stap1, Ccl7, Trpv4, Il1b, Ppbp,
Lgals5, Il4, Ccr4, Ddt, Tnfaip6, Akirin1, Ccr7, Jam3, Prkd1, Csf1, Hspb1, Edn2, Cx3cr1, Pla2g7, Ppm1f, Thbs4, Mir322-2, Fpr2, Cxcl17, Tbr1, Serpine1, Klrk1, Mospd2, Hrgl1, Robo3,
Ntrk3, Fezf2, Myo1f, Mif, Cx3cl1, Smad3, Gpsm3, Bmpr2, Dysf, Ccl19, Ptprj, Adam10, Thbs1, Edn3, Nckap1l, Cmklr1, Dusp1, Cxcl14, Ccl4, Tmsb4x, Ager, Ccl3, Ccr6, Wnk1, Calr,
Bst1, Pou4f2, Gas6, Il16, Fn1, Mir223, Nod2, Cd74, F2rl1, Ptk2, Met, Tubb2b, Dapk2, Ythdf1, Tiam1, Mapk1, Mtus1, Prkd2, Wasl, Cxcr2, Stx3, Nbl1, App, Notch1, Il34,
Wnt3a, Spi1, Mcu, Vegfb, Klre1, Cyp19a1, Rin3, Ccl5, Xcl1, Wnt3, Sema3a, Ccl27, Cxcl13, Lyn, Kif21a, Dpp4, Stk39, Angpt2, Mir322, Defb43, Pdgfb, Gpr18, Fgfr1, Ptk2b, Scg2,
Tgfb1, Ninj1, Nrp1, Tirap, Atoh7, Itga2, Cxcr3, Pdgfra, Agrn, Megf8, Robo1, Perp, Robo2, Cdh13, Vegfa, Rac2, Hrg, Fgf10, Ano6, Ripor2, C1qbp, Lgmn, Ccl2, Oxsr1, Dnm1l,
Mst1, Ntf3, Ednra, Creb3, St6gal1, Mpp1, Il12a, Gpr183, Trem1, Adam17, Ryk, Fgf1, Ccl21, Edn1, Shh, Ptpn2, Mstn, Casr, Hdac6, Padi2, Aif1, Camk1d, C5ar2, S1pr1, Nedd9,
Cxcl12, C5ar1, Nova2, Pdgfd, F3, Akt2, Slamf8, Vegfc, F7, Pdgfrb, S100a14, Dusp3, Zfp580, Tnfsf14, Ccr1, Rarres2, Tpbg, Sema3f, Fgf18, Sema5a, Gstp1, Stx4, Cxcl9, Vegfd, Ccl1,
Trem2, Mir499a, Slc8b1, Artn, Ptn, Mycbp2, Rac1, Tmem102, Fgf2, Cxcl10, Mapk3, Gja1, Cttn, Ptgr1, Fgf16, Prkca, C3ar1, Tnfsf18, Slamf1, Slit2, Sucnr1, Lpar1, Slit1, Coro1b

GO term: regulation of chemotaxis
Any process that modulates the frequency, rate or extent of the directed movement of a motile cell or organism in response to a specific chemical concentration gradient.
Identifier: GO:0050920
Parent terms: is a regulation of response to external stimulus; is a regulation of locomotion
Regulates: regulates chemotaxis
Child terms with annotated genes: regulation of leukocyte chemotaxis (134); positive regulation of chemotaxis (164); negative regulation of chemotaxis (51); regulation of negative chemotaxis (4); regulation of positive chemotaxis (31); regulation of smooth muscle cell chemotaxis (10); regulation of axon guidance (12); regulation of Schwann cell chemotaxis (1); regulation of cell chemotaxis to fibroblast growth factor (9); regulation of fibroblast chemotaxis (2); regulation of astrocyte chemotaxis (2); regulation of endothelial cell chemotaxis (26)
